Organism: Mus musculus
Source: miEAA, GO Annotations indirect mature

microRNAs (1):
- mmu-miR-1955-3p

microRNA set: N-acetyl-L-aspartate-L-glutamate ligase activity (GO:0072590)
